hearing loss, autosomal dominant 37
Homo sapiens, GenCC gene-disease validity submissions

Identifier: MONDO:0032802

Genes (1):
- COL11A1 (collagen type XI alpha 1 chain): moderate (autosomal dominant, Ambry Genetics); strong (autosomal dominant, Labcorp Genetics (formerly Invitae)) PMID:30245514 PMID:33169910
